microRNA set: Epilepsia Partialis Continua
Species: Mus musculus
Database: miEAA, MNDR mature

microRNAs (180):
mmu-let-7a-5p, mmu-let-7b-3p, mmu-let-7d-3p, mmu-let-7e-5p, mmu-let-7f-1-3p, mmu-miR-101a-3p, mmu-miR-101a-5p, mmu-miR-101b-3p, mmu-miR-101b-5p, mmu-miR-101c, mmu-miR-103-3p, mmu-miR-107-3p, mmu-miR-10b-5p, mmu-miR-1224-5p, mmu-miR-124-5p, mmu-miR-125a-5p, mmu-miR-125b-2-3p, mmu-miR-127-3p, mmu-miR-129-2-3p, mmu-miR-129-5p, mmu-miR-130a-3p, mmu-miR-132-3p, mmu-miR-133b-3p, mmu-miR-134-5p, mmu-miR-135b-5p,
mmu-miR-138-1-3p, mmu-miR-139-5p, mmu-miR-140-3p, mmu-miR-142a-3p, mmu-miR-142a-5p, mmu-miR-145a-5p, mmu-miR-146a-5p, mmu-miR-146b-5p, mmu-miR-148b-3p, mmu-miR-149-5p, mmu-miR-153-3p, mmu-miR-17-5p, mmu-miR-181a-1-3p, mmu-miR-181a-5p, mmu-miR-181b-5p, mmu-miR-181c-5p, mmu-miR-181d-5p, mmu-miR-1839-3p, mmu-miR-186-5p, mmu-miR-187-3p, mmu-miR-1892, mmu-miR-1895, mmu-miR-1897-5p, mmu-miR-191-5p, mmu-miR-194-5p,
mmu-miR-1941-3p, mmu-miR-1947-5p, mmu-miR-1949, mmu-miR-1983, mmu-miR-199a-5p, mmu-miR-19a-3p, mmu-miR-1b-5p, mmu-miR-200a-3p, mmu-miR-203-3p, mmu-miR-208a-3p, mmu-miR-20b-5p, mmu-miR-210-3p, mmu-miR-211-5p, mmu-miR-212-3p, mmu-miR-2137, mmu-miR-216b-5p, mmu-miR-218-2-3p, mmu-miR-219a-5p, mmu-miR-21a-3p, mmu-miR-21a-5p, mmu-miR-22-3p, mmu-miR-22-5p, mmu-miR-221-3p, mmu-miR-222-3p, mmu-miR-223-3p,
mmu-miR-224-5p, mmu-miR-23a-3p, mmu-miR-24-2-5p, mmu-miR-27a-3p, mmu-miR-294-5p, mmu-miR-297a-5p, mmu-miR-297c-5p, mmu-miR-298-5p, mmu-miR-29a-3p, mmu-miR-29b-1-5p, mmu-miR-29b-3p, mmu-miR-300-5p, mmu-miR-301b-3p, mmu-miR-302b-5p, mmu-miR-30a-5p, mmu-miR-30e-5p, mmu-miR-323-3p, mmu-miR-324-5p, mmu-miR-325-3p, mmu-miR-326-3p, mmu-miR-328-3p, mmu-miR-330-3p, mmu-miR-330-5p, mmu-miR-331-3p, mmu-miR-335-3p,
mmu-miR-337-5p, mmu-miR-338-5p, mmu-miR-339-3p, mmu-miR-345-5p, mmu-miR-34a-5p, mmu-miR-34b-3p, mmu-miR-350-3p, mmu-miR-361-5p, mmu-miR-374b-5p, mmu-miR-374c-5p, mmu-miR-375-3p, mmu-miR-378a-3p, mmu-miR-380-3p, mmu-miR-381-3p, mmu-miR-409-5p, mmu-miR-425-3p, mmu-miR-425-5p, mmu-miR-431-3p, mmu-miR-431-5p, mmu-miR-433-3p, mmu-miR-449b, mmu-miR-451a, mmu-miR-455-3p, mmu-miR-465b-5p, mmu-miR-466c-5p,
mmu-miR-466d-3p, mmu-miR-466f-3p, mmu-miR-466g, mmu-miR-466l-3p, mmu-miR-467b-3p, mmu-miR-467c-3p, mmu-miR-467d-3p, mmu-miR-467d-5p, mmu-miR-467e-3p, mmu-miR-467e-5p, mmu-miR-467g, mmu-miR-470-5p, mmu-miR-483-3p, mmu-miR-487b-3p, mmu-miR-488-5p, mmu-miR-491-5p, mmu-miR-494-3p, mmu-miR-497a-3p, mmu-miR-497a-5p, mmu-miR-497b, mmu-miR-499-5p, mmu-miR-503-5p, mmu-miR-509-3p, mmu-miR-509-5p, mmu-miR-532-5p,
mmu-miR-542-3p, mmu-miR-551b-3p, mmu-miR-668-3p, mmu-miR-669c-5p, mmu-miR-669f-3p, mmu-miR-669h-3p, mmu-miR-673-5p, mmu-miR-674-5p, mmu-miR-675-5p, mmu-miR-676-3p, mmu-miR-691, mmu-miR-703, mmu-miR-706, mmu-miR-709, mmu-miR-710, mmu-miR-711, mmu-miR-712-5p, mmu-miR-713, mmu-miR-742-3p, mmu-miR-760-3p, mmu-miR-761, mmu-miR-763, mmu-miR-767, mmu-miR-873a-5p, mmu-miR-875-3p,
mmu-miR-881-3p, mmu-miR-881-5p, mmu-miR-882, mmu-miR-883a-5p, mmu-miR-92b-3p
